Phenotype: abnormal pronephric kidney morphology
Species: Xenopus laevis
Database: Xenbase phenotype annotations
Description: Any unspecified morphological anomaly of the pronephric kidney, such as, for example, abnormal shape or colour.
Identifier: XPO:0102197
Synonyms: abnormal morphology of pronephric kidney

Genes whose perturbation gives this phenotype (12):
- dvl1.L (dishevelled segment polarity protein 1 L homeolog): morpholino injection PMID:21059920; mRNA injection PMID:21059920
- dvl1.S (dishevelled segment polarity protein 1 S homeolog): morpholino injection PMID:21059920; mRNA injection PMID:21059920
- dvl3.L (dishevelled segment polarity protein 3 L homeolog): morpholino injection PMID:21059920
- dvl3.S (dishevelled segment polarity protein 3 S homeolog): morpholino injection PMID:21059920
- fzd8.L (frizzled class receptor 8 L homeolog): morpholino injection PMID:21059920
- fzd8.S (frizzled class receptor 8 S homeolog): morpholino injection PMID:21059920
- gdf6.L (growth differentiation factor 6 L homeolog): morpholino injection PMID:32737436
- gdf6.S (growth differentiation factor 6 S homeolog): morpholino injection PMID:32737436
- invs.L (inversin L homeolog): morpholino injection PMID:21059920
- invs.S (inversin S homeolog): morpholino injection PMID:21059920
- pax8.L (paired box 8 L homeolog): morpholino injection PMID:25446030
- pax8.S (paired box 8 S homeolog): morpholino injection PMID:25446030
